Organism: Homo sapiens
Source: GenCC gene-disease validity submissions

Genes (19):
- ABCA13 (ATP binding cassette subfamily A member 13): limited (unknown, Labcorp Genetics (formerly Invitae)) PMID:19944402 PMID:23910238
- ABCA2 (ATP binding cassette subfamily A member 2): limited (unknown, Labcorp Genetics (formerly Invitae))
- AP2A2 (adaptor related protein complex 2 subunit alpha 2): limited (unknown, Labcorp Genetics (formerly Invitae)) PMID:23042115
- ARFGEF1 (ARF guanine nucleotide exchange factor 1): limited (unknown, Labcorp Genetics (formerly Invitae)) PMID:27694994
- CHD5 (chromodomain helicase DNA binding protein 5): limited (unknown, Labcorp Genetics (formerly Invitae)) PMID:25420024
- CSPG4 (chondroitin sulfate proteoglycan 4): limited (autosomal dominant, Ambry Genetics)
- DGCR2 (DiGeorge syndrome critical region gene 2): limited (autosomal dominant, Ambry Genetics)
- DNAH9 (dynein axonemal heavy chain 9): limited (autosomal dominant, Ambry Genetics)
- DRD3 (dopamine receptor D3): limited (autosomal dominant, PanelApp Australia) PMID:1362221 PMID:8225313
- KCNN3 (potassium calcium-activated channel subfamily N member 3): limited (unknown, Labcorp Genetics (formerly Invitae)) PMID:11326292 PMID:24206670
- LRP1 (LDL receptor related protein 1): limited (unknown, Labcorp Genetics (formerly Invitae)) PMID:21743468 PMID:26039597
- NRXN1 (neurexin 1): limited (unknown, Labcorp Genetics (formerly Invitae)) PMID:21424692 PMID:24126932
- SLC4A8 (solute carrier family 4 member 8): limited (unknown, Labcorp Genetics (formerly Invitae)) PMID:23042115
- SMARCA1 (SNF2 related chromatin remodeling ATPase 1): limited (unknown, Labcorp Genetics (formerly Invitae)) PMID:27001614
- SPAG9 (sperm associated antigen 9): limited (autosomal dominant, Ambry Genetics)
- ST8SIA2 (ST8 alpha-N-acetyl-neuraminide alpha-2,8-sialyltransferase 2): limited (autosomal dominant, Ambry Genetics)
- TDRD6 (tudor domain containing 6): limited (autosomal dominant, Ambry Genetics)
- TRPM3 (transient receptor potential cation channel subfamily M member 3): limited (autosomal dominant, Ambry Genetics)
- ZDHHC5 (zDHHC palmitoyltransferase 5): limited (unknown, Labcorp Genetics (formerly Invitae)) PMID:29024729

Shown not to apply (71):
- ANAPC5 (anaphase promoting complex subunit 5): no known disease relationship (unknown, Labcorp Genetics (formerly Invitae)) PMID:28195569
- ANKRD50 (ankyrin repeat domain 50): no known disease relationship (unknown, Labcorp Genetics (formerly Invitae)) PMID:28135719 PMID:28191890
- APOL2 (apolipoprotein L2): no known disease relationship (autosomal dominant, Labcorp Genetics (formerly Invitae))
- ARHGEF15 (Rho guanine nucleotide exchange factor 15): no known disease relationship (unknown, Labcorp Genetics (formerly Invitae)) PMID:24463507
- C6orf132 (chromosome 6 open reading frame 132): no known disease relationship (unknown, Labcorp Genetics (formerly Invitae))
- CBX8 (chromobox 8): no known disease relationship (unknown, Labcorp Genetics (formerly Invitae))
- CD163L1 (CD163 molecule like 1): no known disease relationship (unknown, Labcorp Genetics (formerly Invitae)) PMID:24463507
- CHI3L1 (chitinase 3 like 1): no known disease relationship (unknown, Labcorp Genetics (formerly Invitae))
- CLEC16A (C-type lectin domain containing 16A): no known disease relationship (unknown, Labcorp Genetics (formerly Invitae)) PMID:24463507 PMID:26987296
- CNTN1 (contactin 1): no known disease relationship (unknown, Labcorp Genetics (formerly Invitae))
- CUZD1 (CUB and zona pellucida like domains 1): no known disease relationship (unknown, Labcorp Genetics (formerly Invitae))
- DCST1 (DC-STAMP domain containing 1): no known disease relationship (unknown, Labcorp Genetics (formerly Invitae)) PMID:24463507
- DPYSL2 (dihydropyrimidinase like 2): no known disease relationship (unknown, Labcorp Genetics (formerly Invitae))
- ENTREP1 (endosomal transmembrane epsin interactor 1): no known disease relationship (unknown, Labcorp Genetics (formerly Invitae)) PMID:20602916 PMID:25420024
- EPYC (epiphycan): no known disease relationship (unknown, Labcorp Genetics (formerly Invitae))
- FABP4 (fatty acid binding protein 4): no known disease relationship (unknown, Labcorp Genetics (formerly Invitae)) PMID:24463507
- FAXDC2 (fatty acid hydroxylase domain containing 2): no known disease relationship (unknown, Labcorp Genetics (formerly Invitae)) PMID:25420024 PMID:27689744
- GNB5 (G protein subunit beta 5): no known disease relationship (unknown, Labcorp Genetics (formerly Invitae))
- INSRR (insulin receptor related receptor): no known disease relationship (unknown, Labcorp Genetics (formerly Invitae)) PMID:24463507 PMID:28135719
- KIF17 (kinesin family member 17): no known disease relationship (unknown, Labcorp Genetics (formerly Invitae)) PMID:20646681 PMID:21521616
- KIF24 (kinesin family member 24): no known disease relationship (unknown, Labcorp Genetics (formerly Invitae))
- KLHL25 (kelch like family member 25): no known disease relationship (unknown, Labcorp Genetics (formerly Invitae)) PMID:25363768
- KRT20 (keratin 20): no known disease relationship (unknown, Labcorp Genetics (formerly Invitae)) PMID:24463507
- LHX6 (LIM homeobox 6): no known disease relationship (unknown, Labcorp Genetics (formerly Invitae)) PMID:24463507
- LRRFIP1 (LRR binding FLII interacting protein 1): no known disease relationship (unknown, Labcorp Genetics (formerly Invitae)) PMID:21795503
- MAMDC4 (MAM domain containing 4): no known disease relationship (unknown, Labcorp Genetics (formerly Invitae)) PMID:24463507
- MAP2K7 (mitogen-activated protein kinase kinase 7): no known disease relationship (unknown, Labcorp Genetics (formerly Invitae)) PMID:27774567 PMID:31219577
- MPG (N-methylpurine DNA glycosylase): no known disease relationship (unknown, Labcorp Genetics (formerly Invitae))
- NDST2 (N-deacetylase and N-sulfotransferase 2): no known disease relationship (unknown, Labcorp Genetics (formerly Invitae)) PMID:27694994
- NOS2 (nitric oxide synthase 2): no known disease relationship (unknown, Labcorp Genetics (formerly Invitae)) PMID:24463507
- NR0B2 (nuclear receptor subfamily 0 group B member 2): no known disease relationship (unknown, Labcorp Genetics (formerly Invitae)) PMID:24463507
- NUP210 (nucleoporin 210): no known disease relationship (unknown, Labcorp Genetics (formerly Invitae)) PMID:24463507
- PAQR8 (progestin and adipoQ receptor family member 8): no known disease relationship (unknown, Labcorp Genetics (formerly Invitae)) PMID:11676489 PMID:24463507
- PDE8B (phosphodiesterase 8B): no known disease relationship (unknown, Labcorp Genetics (formerly Invitae)) PMID:29767709
- PLEKHA6 (pleckstrin homology domain containing A6): no known disease relationship (unknown, Labcorp Genetics (formerly Invitae)) PMID:24463507 PMID:24576533
- POM121C (POM121 transmembrane nucleoporin C): no known disease relationship (unknown, Labcorp Genetics (formerly Invitae)) PMID:24463507
- PPP3CC (protein phosphatase 3 catalytic subunit gamma): no known disease relationship (unknown, Labcorp Genetics (formerly Invitae)) PMID:16721403 PMID:17141475
- PTPN3 (protein tyrosine phosphatase non-receptor type 3): no known disease relationship (unknown, Labcorp Genetics (formerly Invitae)) PMID:24463507
- QRICH1 (glutamine rich 1): no known disease relationship (unknown, Labcorp Genetics (formerly Invitae)) PMID:27694994
- RELT (RELT TNF receptor): no known disease relationship (unknown, Labcorp Genetics (formerly Invitae))
- RUNDC3B (RUN domain containing 3B): no known disease relationship (unknown, Labcorp Genetics (formerly Invitae)) PMID:24463507
- SAXO6 (stabilizer of axonemal microtubules 6): no known disease relationship (unknown, Labcorp Genetics (formerly Invitae))
- SELENBP1 (selenium binding protein 1): no known disease relationship (unknown, Labcorp Genetics (formerly Invitae))
- SH2B3 (SH2B adaptor protein 3): no known disease relationship (unknown, Labcorp Genetics (formerly Invitae)) PMID:26666178
- SHKBP1 (SH3KBP1 binding protein 1): no known disease relationship (unknown, Labcorp Genetics (formerly Invitae)) PMID:24463507 PMID:28135719
- SHOX2 (SHOX homeobox 2): no known disease relationship (unknown, Labcorp Genetics (formerly Invitae))
- SLC12A2 (solute carrier family 12 member 2): no known disease relationship (unknown, Labcorp Genetics (formerly Invitae)) PMID:26955005
- SLC18A2 (solute carrier family 18 member A2): no known disease relationship (unknown, Labcorp Genetics (formerly Invitae)) PMID:23911319
- SLC6A17 (solute carrier family 6 member 17): no known disease relationship (unknown, Labcorp Genetics (formerly Invitae))
- SLCO1B7 (solute carrier organic anion transporter family member 1B7 (putative)): no known disease relationship (unknown, Labcorp Genetics (formerly Invitae)) PMID:24463507 PMID:26666178
- SNX31 (sorting nexin 31): no known disease relationship (unknown, Labcorp Genetics (formerly Invitae)) PMID:23911319
- SORCS1 (sortilin related VPS10 domain containing receptor 1): no known disease relationship (unknown, Labcorp Genetics (formerly Invitae))
- STARD13 (StAR related lipid transfer domain containing 13): no known disease relationship (unknown, Labcorp Genetics (formerly Invitae)) PMID:24463507
- SULT1B1 (sulfotransferase family 1B member 1): no known disease relationship (unknown, Labcorp Genetics (formerly Invitae)) PMID:24463507
- SYNGR1 (synaptogyrin 1): no known disease relationship (unknown, Labcorp Genetics (formerly Invitae)) PMID:16215643 PMID:17049558
- SYVN1 (synoviolin 1): no known disease relationship (unknown, Labcorp Genetics (formerly Invitae))
- TAF9 (TATA-box binding protein associated factor 9): no known disease relationship (unknown, Labcorp Genetics (formerly Invitae))
- TBXA2R (thromboxane A2 receptor): no known disease relationship (unknown, Labcorp Genetics (formerly Invitae)) PMID:24463507
- TCP11L2 (t-complex 11 like 2): no known disease relationship (unknown, Labcorp Genetics (formerly Invitae)) PMID:24463507
- TRPM3 : no known disease relationship (unknown, Labcorp Genetics (formerly Invitae)) PMID:24463508
- UIMC1 (ubiquitin interaction motif containing 1): no known disease relationship (unknown, Labcorp Genetics (formerly Invitae)) PMID:28195569
- USF3 (upstream transcription factor family member 3): no known disease relationship (unknown, Labcorp Genetics (formerly Invitae))
- USP48 (ubiquitin specific peptidase 48): no known disease relationship (unknown, Labcorp Genetics (formerly Invitae)) PMID:26666178
- UTRN (utrophin): no known disease relationship (unknown, Labcorp Genetics (formerly Invitae)) PMID:23163995 PMID:24463507
- VPS13C (vacuolar protein sorting 13 homolog C): no known disease relationship (unknown, Labcorp Genetics (formerly Invitae)) PMID:24463507
- WASHC4 (WASH complex subunit 4): no known disease relationship (unknown, Labcorp Genetics (formerly Invitae)) PMID:27694994
- ZDBF2 (zinc finger DBF-type containing 2): no known disease relationship (unknown, Labcorp Genetics (formerly Invitae)) PMID:27694994
- ZNF229 (zinc finger protein 229): no known disease relationship (unknown, Labcorp Genetics (formerly Invitae)) PMID:23042115
- ZNF518B (zinc finger protein 518B): no known disease relationship (unknown, Labcorp Genetics (formerly Invitae))
- ZNF565 (zinc finger protein 565): no known disease relationship (unknown, Labcorp Genetics (formerly Invitae)) PMID:21743468
- ZP4 (zona pellucida glycoprotein 4): no known disease relationship (unknown, Labcorp Genetics (formerly Invitae))

Disease: schizophrenia
Identifier: MONDO:0005090
